Chronic Myeloid Leukaemiea
Homo sapiens, Harmonizome dataset DisGeNET Gene-Disease Associations

Link: https://www.disgenet.org/browser/0/1/0/C1531551
Set type: disease
Association: gene-disease associations curated from genetic association studies
Measurement: genetic association by data aggregation from genome-wide association and other genetic association studies

Genes (19):
- ABL1 (ABL proto-oncogene 1, non-receptor tyrosine kinase)
- RNF19A (ring finger protein 19A, RBR E3 ubiquitin protein ligase)
- POLDIP2 (DNA polymerase delta interacting protein 2)
- MAPK1 (mitogen-activated protein kinase 1)
- KIT (KIT proto-oncogene, receptor tyrosine kinase)
- MAPK14 (mitogen-activated protein kinase 14)
- COMMD3-BMI1 (COMMD3-BMI1 readthrough)
- SOCS3 (suppressor of cytokine signaling 3)
- AIMP2 (aminoacyl tRNA synthetase complex interacting multifunctional protein 2)
- AHSA1 (activator of HSP90 ATPase activity 1)
- BMI1 (BMI1 proto-oncogene, polycomb ring finger)
- GRAP2 (GRB2 related adaptor protein 2)
- WT1 (WT1 transcription factor)
- NPM1 (nucleophosmin 1)
- MAPK9 (mitogen-activated protein kinase 9)
- CRK (CRK proto-oncogene, adaptor protein)
- STAT3 (signal transducer and activator of transcription 3)
- EVPL (envoplakin)
- FLT3 (fms related receptor tyrosine kinase 3)
